GO term: Fc receptor-mediated immune complex endocytosis
Species: Bos taurus
Database: Gene Ontology annotations
Description: An endocytosis process mediated by the Fc receptor for the purpose of delivery of antigen-bound immunoglobulin to an intracellular compartment where the antigen can be processed and loaded onto MHC molecules. This process selectively targets antigens for presentation by MHC class II or cross-presentation by MHC class I.
Identifier: GO:0160006
Synonyms: antigen-antibody immune complex uptake via Fc receptor; Ig-complexed antigen endocytosis via Fc receptor
Parent terms: is a receptor-mediated endocytosis
Aspect: biological process
Evidence codes: IEA electronic annotation

Genes annotated directly (2):
- FCMR (Fc mu receptor): involved in, IEA
- FCGR3A (Fc fragment of IgG, low affinity IIIa, receptor (CD16a)): involved in, IEA
